GO term: positive regulation of endopeptidase activity
Species: Mus musculus
Database: Gene Ontology annotations
Description: Any process that increases the frequency, rate or extent of endopeptidase activity, the endohydrolysis of peptide bonds within proteins.
Identifier: GO:0010950
Parent terms: is a positive regulation of peptidase activity; is a regulation of endopeptidase activity
Aspect: biological process
Evidence codes: IDA direct assay; IMP mutant phenotype; ISO sequence orthology; ISS sequence or structural similarity

Genes annotated directly (5):
- Akirin2 (akirin 2): involved in, ISO
- Psenen (presenilin enhancer gamma secretase subunit): involved in, IMP (has input gamma-secretase complex) PMID:12660785; ISO
- Sfrp2 (secreted frizzled-related protein 2): acts upstream of or within, IDA (positively regulates endopeptidase activity) PMID:19079247
- Vsir (V-set immunoregulatory receptor): involved in, ISO
- Prelid1 (PRELI domain containing 1): involved in, ISS; ISO
